gga2
Homo sapiens, Harmonizome dataset GeneRIF Biological Term Annotations

golgi-associated, gamma adaptin ear containing, ARF binding protein 2. This gene encodes a member of the Golgi-localized, gamma adaptin ear-containing, ARF-binding (GGA) family. This family includes ubiquitous coat proteins that regulate the trafficking of proteins between the trans-Golgi network and the lysosome. These proteins share an amino-terminal VHS domain which mediates sorting of the mannose 6-phosphate receptors at the trans-Golgi network. They also contain a carboxy-terminal region with homology to the ear domain of gamma-adaptins. This family member may play a significant role in cargo molecules regulation and clathrin-coated vesicle assembly. [provided by RefSeq, Jul 2008] (NCBI Entrez Gene Database, 23062)

Set type: biological term
Association: gene-biological term associations from literature-supported statements describing functions of genes
Measurement: association by literature curation

Genes (4):
- GGA1 (golgi associated, gamma adaptin ear containing, ARF binding protein 1)
- CTSD (cathepsin D)
- GGA2 (golgi associated, gamma adaptin ear containing, ARF binding protein 2)
- BACE1 (beta-secretase 1)
